GO term: negative regulation of DNA metabolic process
Species: Homo sapiens
Database: Gene Ontology annotations
Description: Any process that stops, prevents, or reduces the frequency, rate or extent of the chemical reactions and pathways involving DNA.
Identifier: GO:0051053
Synonyms: down regulation of DNA metabolic process; down-regulation of DNA metabolic process; downregulation of DNA metabolic process; negative regulation of DNA metabolism
Parent terms: is a negative regulation of macromolecule metabolic process; is a negative regulation of nucleobase-containing compound metabolic process; is a regulation of DNA metabolic process
Regulates: negatively regulates DNA metabolic process
Child terms with annotated genes: negative regulation of DNA replication (26); negative regulation of telomere maintenance (38); negative regulation of DNA repair (41); negative regulation of DNA recombination (47); negative regulation of mitochondrial DNA metabolic process (1); negative regulation of DNA catabolic process (2); negative regulation of t-circle formation (3); negative regulation of DNA biosynthetic process (29)
Aspect: biological process
Evidence codes: IDA direct assay; IEA electronic annotation

Genes annotated directly (3):
- LIG3 (DNA ligase 3): involved in, IEA
- SUB1 (SUB1 regulator of transcription): involved in, IDA PMID:28369605
- TP53 (tumor protein p53): involved in, IEA

Further genes annotated to more specific terms (128):
ABL1, ACD, ANKLE1, ANKRD1, ATM, ATR, AUNIP, BCL6, BLM, C1QBP, CDC6, CDKN1A, CDT1, CGAS, CSNK2A1, CTC1, CUL2, CYREN, DACH1, DCP2, DFFA, DFFB, DUSP1, DYNLL1, ELOB,
ELOC, ENPP7, ERCC1, ERCC4, ERCC6, EXOSC10, FANCB, FBH1, FBXO5, FIGNL1, FIRRM, GDF2, GMNN, GNL3L, GTPBP4, H1-0, H1-1, H1-10, H1-2, H1-3, H1-4, H1-5, H1-6, H1-7, H1-8,
H1-9P, HCRT, HELB, HMGA2, HNRNPA1, HNRNPC, HNRNPU, HSF1, KAT5, KCNK2, KLHL15, KMT5A, LRR1, MAD2L2, MAGEF1, MCRS1, MIR221, MRE11, MSH2, MSH3, MSH6, NAT10, NBN, NIBAN2, NPPC,
NUDT16L1, OGG1, OTUB1, PARP1, PARP3, PARPBP, PDS5A, PIF1, PINX1, PLK1, PML, POLQ, POT1, RAD17, RAD50, RADX, RBX1, RIF1, RNF169, RPS3, RTEL1, S100A11, SENP3, SHLD1, SHLD2,
SHLD3, SLFN11, SLX1A, SLX4, SMCHD1, SMG6, SRC, STN1, TEN1, TENT4B, TERF1, TERF2, TERF2IP, TFIP11, TIMELESS, TINF2, TIPIN, TNKS, TNKS2, TP53BP1, TSPYL2, TWIST1, UBQLN4, WAPL, XRCC1,
XRCC5, XRN1, ZSCAN4
